positive regulation of humoral immune response
Homo sapiens, Harmonizome dataset GO Biological Process Annotations

Any process that activates or increases the frequency, rate, or extent of a humoral immune response. (Gene Ontology, GO_0002922)

Link: http://amigo.geneontology.org/amigo/term/GO:0002922
Set type: biological process
Association: gene-biological process associations from curated gene annotations
Measurement: association by literature curation

Genes (11):
ACOD1 C3 C6 CCR7 FCER2 HPX LTA NOD2 TNF ZP3 ZP4
